# Campomelic dysplasia

Organism: Homo sapiens
Source: Enrichr library Rare Diseases GeneRIF ARCHS4 Predictions
Set type: genes associated with a disease
Resource: https://www.ncbi.nlm.nih.gov/gene/about-generif

Genes (200):
HES1, CYB5R3, FOXE1, FOXP1, SEC14L1, KCNQ1, NCOR2, MAST4, COL9A3, CD59, FBRS, RP11-38O23.4, PXDC1, ENG, ZBTB20, MYL9, PPFIBP2, ZBTB4, FOXP4, IRF1, PDGFRB, IRF2BPL, DENND2B, MARVELD2, SCRG1,
CPNE2, TAGLN, TRIM8, SLC38A10, RERE, MAN2B2, PLXNA3, ZNF302, GMFB, PLPP3, TRIM56, ZYX, NABP1, TIMP2, LPCAT2, ZMIZ1, RHOB, LPAR4, ARMC3, ATP1B1, LOXL1, AQP2, EHD2, TRIOBP, KCNJ3,
CHGA, NUCB1, CNNM2, PAX8, CREB3L1, SPOCD1, VPS37B, PRRG3, NFIC, CTD-2182N23.1, HGSNAT, LMOD1, HSPA1A, SLC25A48, NTN4, RPS6KA6, CDH16, NEUROD2, RCN3, MICAL2, FN1, TGFB1, ZNF414, ZNF474, ARSD,
LRP10, FKBP9, COL4A2, B3GNT9, TNRC18, HS3ST1, TECPR2, ATP2B4, TSHR, LRP1, COL8A1, NEK9, PLA2R1, ZNF469, SORBS3, LTBP2, ADAMTS2, KIAA1217, CIC, SHROOM3, SCYL3, WDTC1, ZNF865, RRBP1, EGR1,
TG, NTN1, CHPF, AHDC1, LAMB2, EFEMP2, IRAG1, KIF13B, CCN1, GNAI2, CTD-3088G3.8, JUN, NEDD9, PARVA, CALD1, BMP1, PAX1, ARHGEF17, MVP, CRIM1, SUSD6, MAVS, EMILIN1, GALNT10, WNT5B,
SPARC, CKAP4, NDST1, CHPF2, UMOD, CLCNKA, INPP5J, C1RL, GPC1, B4GALT1, RAB12, MRC2, CHST3, SLC26A4, MMP14, ZSWIM8, PLEKHA3, CD151, NOTCH3, SLC2A10, BTN3A2, LOXL2, PACS1, PXDN, SCAMP4,
TMEM127, RPSAP48, UBXN6, SLC12A1, SELENON, ANXA4, MAFF, ACTN1, HEPACAM, C1QTNF5, MYADM, ARHGEF40, ZFP36L1, HEG1, ARSA, ZBED10P, GASK1B, ITGA11, CUEDC1, CAVIN1, LRRC69, CD81, PPP1R9B, SLIT2, FNDC3B,
KCNJ15, BMPR1B, PLXNB2, KLLN, FBN1, PTH, STAT6, MYO10, H6PD, LTBP3, GPX3, PHC2, CSPG4, MGRN1, KANK2, BGN, SLC12A4, JUND, VASN, TNFRSF1A, TPO, CCN2, RAB11FIP5, MXRA8, GAS6
